# hsa-miR-3656

Organism: Homo sapiens
Source: Harmonizome dataset TargetScan Predicted Nonconserved microRNA Targets
Set type: microRNA
Association: target gene-microRNA associations predicted using nonconserved miRNA seed sequences
Measurement: association by computational motif search

Genes (121):
ECM1, THRA, RAB20, MYORG, UROC1, CSAD, PXN, ZNF497, GPSM1, ANKRD54, DRC3, BLOC1S1, EXTL1, ADAMTS17, PLVAP, ZNF276, KDM8, GET1, NANOS2, SMIM24, DNAJA3, FJX1, ADPRHL1, C19orf12, METTL6,
STRN4, KIAA1549, PMM2, C1QL4, GGT6, INF2, SLC25A25, ARB2A, ISLR2, CCND1, NCKIPSD, ITGB4, OPA3, MOBP, NAA25, TAF8, PTMA, PXDN, RFXAP, ATG9A, OTX1, HAUS5, GNAO1, RHPN1, HOXB9,
BARX1, FUS, EP400, GALNT9, FBRSL1, KRT80, PTPN5, RPTOR, MMP25, ADCY9, GINS3, GRAMD4, MAPKBP1, ZC3H12D, ITPK1, SPTLC3, MELTF, ZNF770, DPYSL2, ZNF616, TLE3, ST3GAL2, KRTAP5-7, SYT7, ZFP41,
HS3ST5, USP2, DNAH2, IGF2BP2, C1RL, HAP1, TOM1L2, PI4KB, TNNT1, HCP5, CIB3, USP19, SLC7A8, CCDC144A, DGAT1, UBE2L3, HOMEZ, NCLN, PRDM2, TAF5L, PARD6G, DTNBP1, HELZ2, FAM89A, SHISA2,
CDK2AP2, CACNG7, LRRC75B, HS3ST6, WWOX, FBXL16, DBNDD1, SLC48A1, CSK, MPP1, MKNK1, OGFOD3, FOXA2, PLAU, ZNF503, HSPB6, NOP14, KLHDC10, ARFRP1, MPPED2, TPD52L2

Link: http://www.targetscan.org/cgi-bin/targetscan/vert_70/targetscan.cgi?mirg=hsa-miR-3656
